# TERB1 (telomere repeat binding bouquet formation protein 1)

Organism: Homo sapiens
Source: ChEA3 tissue library, osteoblast
Content: genes co-expressed with the factor in samples of this tissue

Co-expressed genes (300):
C4orf36, TMEM212, RP11-124D2.7, CFAP54, RP11-307A17.2, FSIP2, CYSLTR1, KIAA1328, ASTN2, FCAR, MIPOL1, ZNF554, LY9, SLC44A3-AS1, GDA, SPN, FAM241A, RP11-270M14.1, MUC5B, RASSF6, MYH7B, AC010287.1, SULT1B1, CYP3A5, HLA-DQA1,
KPNA5, MGAT4C, COL28A1, IDO2, ATP1A4, WDPCP, RASEF, IL12RB1, CDH7, ATAD3C, RP11-74M13.4, GYG2P1, SLC24A4, LINC02898, CFAP97D1, ADRA1A, RP11-308D16.2, RP5-1000K24.2, CLNK, HMGB1P8, STRC, NANOG, ZNF556, ZC3H12D, CRX,
RP11-586D19.1, FRK, ASB18, SVOP, DPY19L2P2, OR7E94P, AC073333.1, OPRD1, SACK1F, FAM228B, CCDC125, KRT18P1, LILRA2, PIGR, LRRC74B, CA5A, RP11-398A8.1, GLIPR1L2, HRG, RP11-221H10.1, CD22, NLRP12, ATXN3, ZNF713, SPP2,
SLC35E3, NOS1, PRND, CALB1, MAB21L3, RP11-153I24.5, DDX25, MRPS17P1, AP005901.1, GUSBP3, MORC4, LRRTM4, FCRL2, KIF6, ELOCP33, CES3, CATSPERG, SLC27A5, ATP9B, FAM221A, RPAP2, TMEM182, TTC6, C16orf82, RP11-10O17.1,
PCDHA4, ZBTB8B, MS4A4E, PGM5P2, SMIM31, NUGGC, CCL22, ATP10B, SEC14L4, TBC1D8B, VAV1, RP11-47I22.4, CTB-167G5.6, OR4A14P, C2CD3, GNRHR2, SSTR2, KIR3DX1, SPINK9, RP11-536C10.3, HERC2P8, CD84, SFTPB, IZUMO2, GRM6,
ANP32CP, AGXT, RP11-188P8.3, RP11-809N15.3, CYP4B1, RP11-624J6.2, TMEM225, RP11-402K9.1, CTD-2022H16.1, MTND4P11, SLC4A5, FGD2, PNPLA1, KB-1562D12.2, RP11-568G20.2, KCNJ5, KLHL6, FTO, HAMP, FUT6, SPATS1, TCEAL4P1, CYP17A1, HP, RP11-347H15.1,
GFI1B, OR11H1, SGSM1, CTD-2521M24.4, RNF223, CRIPTO, SLC36A2, PLIN5, TRPM8, VWA5B1, AC002486.2, AKIRIN2P1, IGKV1OR22-1, IPPKP1, BEND2, ZNF793, SLC26A8, HHLA2, EPHA10, HELB, RP11-748L13.2, ADGRD2, MUC6, HYAL6P, CYP3A43,
SV2B, RP11-804M7.1, DNAH2, HERC2P5, AC156455.2, UNC80, IGHVII-20-3, TMEM266, REDIC1, DYDC1, REXO1L1P, HSD17B13, AL353898.1, DEFB132, SLC22A20P, MTCO1P4, RP11-399F4.1, RP4-717M23.2, AC073065.3, ZC3H11D, KLK10, CD300LG, PGPEP1, NWD1, SYT17,
IL10, DNAH9, OPHN1, GPR142, ATCAY, ITGAL, SIDT1, E2F3P2, TPSB2, HMHB1, RP13-643D4.1, RP11-382D8.5, CTB-52I2.3, USP17L27, USP17L28, USP17L29, USP17L30, MYO15A, IL40, TMPRSS3, RP11-589C21.1, ALDH8A1, NOS2P3, PRDM7, MOBP,
RP11-153M7.3, BCL2L15, NIFKP8, MPIG6B, MTND4P30, USP17L22, OR51C1, ZNF26, PGA3, PARP15, CFAP74, CTB-88F18.2, IGHV3OR16-13, CSF3R, LRRK1, CEACAM18, PTK6, AHCYP5, AC092568.1, FAM32BP, UBQLN3, RP1L1, RP11-529J17.3, CHRNB4, FAM231C,
MACC1, HBM, DUX4L17, LA16C-60G3.7, RP11-331G2.6, SEC14L6, PADI6, CCDC27, A2ML1, MC2R, GABRP, RP11-223J15.2, SRRM4, KIR2DL4, TRIM40, SCNN1G, RP4-809F18.1, TATDN2P1, CFAP107, RP11-69A21.2, BP-2168N6.1, INGX, PLEKHD1, RP11-287F9.1, LYPD5,
LACTBL1, MTND4P8, ADAD1, RP11-498E11.2, LIN28A, RP11-321E2.2, AL023806.1, CPLX2, RP11-22N12.2, ABCD1P2, OR7E41P, OR8B2, RP11-560A7.1, RP11-822E23.5, IL9RP2, KRTAP10-1, OR51G1, CNN2P3, KRTAP12-1, KRT18P67, CH17-53B9.4, NIBAN3, AC008565.1, CD3D, OR7E25P
